Organism: Homo sapiens
Source: DGIdb

Targets (7):
- BAZ2B (bromodomain adjacent to zinc finger domain 2B): DTC
- ALOX12 (arachidonate 12-lipoxygenase, 12S type): DTC
- HSD17B10 (hydroxysteroid 17-beta dehydrogenase 10): DTC
- ALOX15B (arachidonate 15-lipoxygenase type B): DTC
- AR (androgen receptor): DTC
- ALOX15 (arachidonate 15-lipoxygenase): DTC
- KDM4A (lysine demethylase 4A): DTC

Compound: N,N'-DIPHENYL-P-PHENYLENEDIAMINE
